Gene set: Abnormality Of Hair Texture
Species: Homo sapiens
Database: Harmonizome dataset DisGeNET Gene-Disease Associations
Description: An abnormality of the texture of the hair. (Human Phenotype Ontology, HP_0010719)
Link: https://www.disgenet.org/browser/0/1/0/C4023722
Set type: disease
Association: gene-disease associations curated from genetic association studies
Measurement: genetic association by data aggregation from genome-wide association and other genetic association studies

Genes (15):
TNFSF11 AHCY CLCN7 PORCN SNX10 CDSN PHGDH TCIRG1 EBP COL3A1 ERCC2 ZMPSTE24 ATP7A KANSL1 PGK1
